Organism: Homo sapiens
Source: Harmonizome dataset LOCATE Predicted Protein Localization Annotations
Set type: cellular component
Association: protein-cellular component associations by sequence similarity to localization sequences
Measurement: association by computational motif search

Genes (1715):
COQ8B, NDUFAF8, ELFN2, JMJD8, NXF4, SS18L1, COL18A1, FCRL1, OSCAR, GHDC, KLK1, TM9SF2, VKORC1L1, NAGPA, ROBO4, LOC400655, SPEM1, SWSAP1, TRABD2B, PIGB, C6orf120, LINC01019, SPR, CNNM3, C20orf173,
HEXD, PRODH2, NUP133, MTX3, SPACA1, SHANK2-AS3, SHARPIN, HLA-F, ABHD12B, B2M, GUSBP4, SBF1, MEST, DOK3, QTRT1, CREB3L1, ECM1, PDXK, PVT1, CTHRC1, XG, CST9, ITGA2B, GLIPR1L2, ABHD8,
FBLN2, HACL2, RBM38, SPATA31F2P, LSM14B, PADI4, RHOV, LILRA5, HEXA, C2orf72, PGC, IGF2R, LOC644554, KAZALD1, BTN2A3P, SBF2-AS1, XPNPEP3, LRP5, RUMY2, MRPS14, CLN5, CD14, C1orf167, SLC36A3, OTUD7A,
ERI3, ESS2, FAM171A2, PRSS53, WTIP, OLFML3, TAPBP, TTYH1, TMEM67, MS4A10, CPEB2-DT, TMEM178A, SLC39A4, PTCRA, CAPNS1, RAB36, GTPBP3, TTYH2, GANAB, MIR663AHG, LTF, SIRPB1, LAGE3, LRRC14, NCKAP5L,
LIPT2, ENGASE, UCHL5, PCYOX1, LOC646862, RAET1L, RSPH9, GLA, LINC02897, CAPN10, KCP, TMEM145, LINC02907, IRF2BPL, TSPAN32, C16orf54, ALK, C6orf58, SH3GLB2, TMEM121B, KLHDC9, SERPINE1, HLA-DQA2, FCRL6, FUZ,
LYPD5, LINC02898, TMEM150A, HLA-B, RAD21-AS1, ASRGL1, ELP5, CNTNAP3B, HGF, PRAF2, FCGR3A, COMT, CYP11B1, PODNL1, LAT, LAPTM5, SIRPD, HOGA1, BRAT1, IGSF9B, AXIN2, CR1L, LILRA2, CIAO3, CACNA1I,
ATG4B, CAPN8, SHISA4, LRP12, GPR143, RASL10A, TMEM177, FAM170B, HLA-DPB1, RHCE, ANGPTL4, PIANP, RBFA, QSOX2, L1CAM, PABPN1L, LAPTM4B, ILDR1, SDHAP2, ENDOD1, TINF2, SFTPA2, IRGQ, NKX6-3, COL5A1,
ABHD16A, LOC644852, MAN2B1, NMU, ELAPOR1, ADAMTS13, SIGLEC1, LTBP3, PANK1, CHSY3, RUSF1, LOC390705, LINC01002, ELN, CACNA2D2, CDH26, CLEC14A, MTCH1, CD24P4, ACP5, ASB16-AS1, MTMR11, SI, HSD17B1, MUC6,
CEL, SLC66A3, TPSB2, LIPF, FBRSL1, CERCAM, LRRC37A, ITGA7, DNAAF9, KBTBD13, ARHGAP33, TREML3P, ACHE, VARS2, CTDSP1, MSLNL, CHST13, HEXB, SLC60A1, SLC35A4, PROM2, SLC25A47, KIF1A, LRRC41, DIPK1C,
DLK1, JOSD2, SLIT3, TEX264, KIRREL2, MTARC2, CXCL16, TEK, RNASE13, PXMP4, B3GNT6, ULBP2, TMEM121, IFNL1, LINC00575, SORCS2, TAF1D, SYT15, ITGB3, NXPH2, NDST1, SIDT1, PARP10, MPPE1, PAOX,
CACNA2D4, GP6, PHOSPHO1, KCNJ5-AS1, RNF215, LAG3, GBGT1, LCN12, PRSS27, ADCY1, TMEM11, CHST6, ABCA2, SLC23A3, FCAR, METTL17, ABCC10, XKR5, DIPK2B, TAFA4, HLA-DQB2, CLN3, SLC7A4, TACR2, WNT4,
GALC, SLC13A4, CCDC34, VKORC1, LOC101930072, DPP6, SARAF, TMEM41A, TMEM181, IL9RP2, FCRL3, CREG1, AQP11, HAUS5, MFSD12, LINC00954, SULT1A4, EML6, FRAS1, P3H1, MTG2, ERBB4, NTAN1, TMEM107, ASIC3,
CRAMP1, KREMEN1, ABCB6, PRRT3, TMEM160, CCDC3, AKAP1, CGB1, LINC00315, MESP2, PRDM13, SLC35E3, CMPK2, FCGR2B, CPTP, PTPRN2, EXD2, IFNLR1, HJV, CDHR5, WFIKKN1, FBN3, PHTF2, PLAC9, FCRL2,
SEPTIN12, TRIM16, GPX7, PDE4A, IGLON5, SSR4, TMEM9B, CELA3B, PPM1K, ARSK, ADARB2-AS1, LAMP1, TMEM223, PDCD2L, CHRD, TMEM250, LIAS, MGAM, NXPH1, IDUA, PCNX4, TLCD1, LOC647983, CSF1, CCN4,
NOC4L, DPP4, FOLH1, CSPG5, APCDD1, COL4A4, P4HB, BACE1, MUC1, P2RX2, CLDN17, LRTM1, PTPRH, CILP2, SUPT4H1, RPS6KL1, MTARC1, LOC649294, IRF3, SMPD1, NOL9, SIRT3, TNFRSF10A, FCGBP, THY1,
FUCA2, SCAP, BID, NDFIP1, LHFPL6, TEDC2, KLK3, EPHB6, CD84, HIF3A, VGF, METRNL, FOLR2, FGF20, UBALD1, SACK1E, NAGS, PTPRJ, ANO7, VSIR, GAB4, CATSPERG, PGAP6, PSG3, LOC727799,
LOC402634, MMP15, SCARB2, ARSD, OXLD1, LRRC37A3, IL13RA1, CRELD2, MCOLN1, HLA-DQA1, IGLL3P, OLFM1, GPR179, CRTAP, EPHX4, HYAL1, AGTRAP, C6orf15, BSCL2, ENTREP3, UCP3, ABHD15, MPIG6B, LOC441241, ANGEL2,
THOC6, ACP2, MYOC, BCL2L12, LOC441268, ASPG, NPFF, IDS, NDUFS7, PGAP3, SGSH, CLDN24, SFTPA1, NDUFB2, ZC3H12D, BHLHE41, GZMB, PPP3CB, ISOC2, CNTNAP1, OASL, ADAM9, ILDR2, NEDD4, P2RX6,
CHST14, FIBCD1, PRSS47P, CLEC11A, SARDH, NDRG4, TRIM14, TRABD2A, LOC401357, CHCHD2P6, CHIAP2, MXRA8, ADAM33, HS3ST3B1, SNAP47, GDPD2, DUSP5P1, LAMA4, PDZK1IP1, PDSS2, SECTM1, COL4A1, ARHGEF40, KRT10-AS1, NDUFAF6,
NADK, ISM2, PRCP, MAP6D1, MED20, FCRL5, SH3TC1, ACP7, FSHR, CDIPT, SERTAD4-AS1, RASD2, AGER, SSUH2, STMN3, NTN4, PRR34, CTSZ, ARMC5, KDM8, LILRB5, LILRB1, SEMA6B, GAS6, UQCC4,
MFNG, CTBS, SBSN, TDRD6, LOC150776, NCR1, PRAMEF12, PCYOX1L, PGA5, DTX2, HDHD5, ZNF503-AS2, ATP6AP1, TMEM201, KIAA2013, LIPA, HLA-E, PRSS56, SUMF2, CTSE, NLGN1, NKAIN1, FUCA1, RLN3, TNC,
TMEM25, CCDC107, SOWAHD, B4GALT7, ABHD3, BANP, SHISA2, A4GALT, MYORG, ABCD1P5, TMEM128, SLC52A2, LRP1B, XKR8, KRAS, BGN, ATG9B, ANAPC2, SIRPA, ZBED1, LOC401068, EPHA6, IL15RA, DPEP1, FAM187B,
EPDR1, ARHGAP22, SPG7, TMEM219, SMR3A, TMEM61, VARS1, C1QTNF3, TMEM234, EML5, CNPY4, FGFR3, ACSS1, NPEPL1, APLP2, FAM181B, SIDT2, LCN10, HLA-J, ERVFRD-1, TCTN2, RARG, RPLP0P9, AGPAT3, C9orf163,
LINC02872, EPOP, COL9A1, RHD, HLA-DPA1, GRIFIN, H6PD, SEMA3B, LY9, PDPK1, SCARF2, NUP43, MPO, DGCR2, PLA2G4F, OXTR, TMEM131, MATN3, WDR27, ADGRA2, MUC2, LINC02167, MICA, LINC01104, TIMP3,
PRDM16-DT, MRPL37, NOS1AP, GRM6, VWA5B2, CRB2, BCL7B, NRM, GP1BA, PCSK1N, NIPA1, ZNF395, LETMD1, PAQR6, SIAE, ANKLE2, TYSND1, NRXN1, NPPB, CPNE2, NUP160, CCNYL3, FLYWCH1, ZNF488, KIR3DS1,
DMKN, ZAN, DPT, NLRP12, LHCGR, HFE, COQ2, ANTXR2, CHI3L1, LINC01446, CLDN12, SMPDL3B, LOC283804, ARSA, GNRH2, CD6, LTBP1, GLTPD2, PGGHG, SRL, MRPS16, GPR158, LTBP4, TMEM158, TNFRSF10A-DT,
HHATL, IFNGR2, FAM185A, IL21R, TLE1, FRRS1L, ABHD17C, PRAMEF22, LGI3, THOC3, AMIGO1, NPC1L1, TMEM220, TMEM252, KNCN, SEPTIN9, RFT1, CENPBD2P, TMEM39A, TMEM268, TOR3A, LINC02210, THEMIS2, ATP4B, MPL,
GLB1L, CD48, TMEM92, DIPK1B, LINC02908, STRC, PGA3, SFI1, SAA3P, VPS29, CCDC120, SLC2A13, GGT4P, QRFP, TM9SF3, NSUN5P2, SRD5A2, LRRN2, B4GALT3, TPSD1, SOD2, NKAIN3, FAM120C, PCDHGC5, KRTCAP3,
IL17RA, B3GNT1, TMEM102, SMPD5, FAM89A, LOC441956, BEAN1, GGT5, IL11RA, MRPS24, HELZ2, MBTPS1, SYNRG, C10orf143, CPN2, HHIPL1, ABHD17A, SCRN2, CD19, CTSH, DDOST, PANX3, YRDC, TMEM89, PNMA3,
ZPBP, KIR2DL1, OTOS, GALNT10, SH2D5, DPEP2, GBA1, OPRL1, BCAN, PIDD1, TMEM91, SNHG29, LIME1, TMEM132C, LOC645852, C8orf82, GATD1, TMEM52, MPV17L2, OVGP1, LPO, KLHL29, TAP1, TMEM59, IL10RB,
ARSB, TMEM151B, HLA-DOA, IFI30, MRS2, UNC93B6, ABCB8, TMEM190, GPR75-ASB3, ZDHHC8, TCTN3, ROM1, COL4A2, FAM222A, PTCH2, LTA, GML, DDO, M6PR, AFDN-DT, SOFU1, FAM86B2, C21orf58, SLC35B2, LRRK1,
HSPA12A, ZDHHC16, CD200, HRK, RTN4RL1, NHLRC3, LAT2, FBN1, LOC643085, DUX4L17, PLET1, VSTM5, DCBLD2, SIGIRR, SNED1, VSIG10L, KLK10, CD276, ZACN, RNASEK, SEZ6, PRSS54, PELP1, MANBA, LOC401317,
MPZ, IGHM, TCTN1, GMNC, MCM3AP, TNFRSF12A, KIR2DL3, MED16, RDH11, SPRED3, INPPL1, MAN2C1, HPDL, RP9P, NAPSA, SAT2, C6orf136, SLC38A5, DNASE2, MSRB2, METRN, EMC10, MPV17L, FAM201A, COL4A3,
NDC1, KCNK7, SCUBE2, PGAP2, DICER1, HGSNAT, CTSC, SMA4, C1orf56, CR1, CATSPERD, PAPLN, SEZ6L, PVR, PTPRT, LOC648761, TRIL, NAT9, ZFTRAF1, IL2RG, ARSF, COL2A1, SEMA4G, MSRA, MYG1,
LHX3, MTMR14, PSG5, EPHX3, C2, NUDT18, HRCT1, PRAMEF2, LILRA3, GPR137, SERINC4, HCFC1R1, NT5M, ADAM32, CD160, BAGE, COX18, CYYR1, DMAC2, MMP17, DNLZ, TMEM179B, PTPRU, RPSAP47, LGI4,
KLK8, LOC401442, SUFU, IZUMO1R, GAS6-AS1, ABHD17AP3, DEFB135, HLA-DRB5, TMEM204, SPPL2B, KIR3DL3, NAGLU, LAIR2, MAMDC2, KIR2DS4, GPR157, BOLA1, OSGIN1, SLC49A3, FZD5, CERS1, SLC47A2, AXL, TTTY5, RAD51D,
LAMA2, KIR2DL2, AHCTF1, PEX7, TM2D1, IGFLR1, SIGMAR1, SPRING1, LAIR1, MLLT11, AP5B1, IL10RA, ATRNL1, HPSE2, TP53AIP1, MSH5, GM2A, EML3, METTL23, CTSA, XYLT1, TSPO, C3orf80, SLC52A1, HACD1,
GAS1, GPR137B, ALG1L1P, SLC39A2, SIGLEC5, BST1, SLC15A4, DENND6B, TREML4, USP40, MRPL52, CCNJL, CD99L2, SORT1, REG4, PAK6-AS1, ZNF557, ADORA2A, TMEM86B, PROM1, JAG2, COMTD1, TRAF3IP2-AS1, TYROBP, RTN4R,
ATRN, FLT3LG, CT55, NBR2, IL1R2, PLXNB1, NDUFB11, MEGF6, DALRD3, KLK9, CDON, NSUN4, BATF2, SEMA4B, SCPEP1, PGS1, SPEG, NDUFAF5, A3GALT2, ST3GAL3, NUDT16L1, SSC4D, RASAL3, MMRN2, HS3ST2,
ST8SIA1, CPLX2, LILRB4, POFUT2, IL6R, IGSF8, PPTC7, SLC17A9, HLA-DRB3, LOC343052, GPC3, NOTCH4, TAP2, EML1, PAEP, CYP4A11, SCARB1, OGG1, PCBP3, MIMS2, OPLAH, SYNGR3, LOC102725035, TMEM82, ABCA7,
DPP7, SCAMP4, HYAL3, PPOX, FAM30A, HP, LOC642648, TXNRD2, C20orf141, FAM89B, MED25, IL17RC, CIMAP1B, SDHC, IZUMO4, SPOCK2, NRXN2, KIAA0319, MCU, TAF1C, PTOV1, YPEL3, GPAA1, ACP6, ALG3,
SEMA4A, PAQR8, LAMA3, TMEM132A, MANEAL, LRIG1, TRHDE-AS1, TMEM127, TMEM130, RETREG2, SIRPB2, A2ML1, FAM3B, JMJD7-PLA2G4B, PTH2, KIR2DS2, VMO1, SCUBE1, ADGRB1, ACAA1, ADGRE4P, HLA-G, KLK15, C1ORF134, ASTN1,
CREG2, MTFP1, KCNK17, APOC4, UBAP2, SLC35E4, P3H3, C1orf122, ENTPD8, FN1, MDGA1, CNTNAP2, NAGA, DLEC1, HLA-DRB1, ABCD4, SLC27A4, TRMT61B, SLC2A4RG, ASAH1, LOC642502, EPHB2, COL4A6, C19orf38, AMHR2,
NAAA, NAXE, PIK3CD-AS1, CPVL, LRIG2, INHBB, LINC02875, HHIP-AS1, NANOS1, GSG1L, ZDHHC20, CNTNAP3, CLCC1, FITM2, TASP1, KIFC2, CLCF1, TLCD3A, SLC22A23, SHROOM1, EPHA10, CPNE7, GLB1, LHFPL3, SERPINA3,
TM6SF2, ADM2, NXPH3, MZB1, CDKN1C, SLC27A1, LINC00200, PYY3, YIF1B, SSPOP, CLSTN3, IL17RD, IL24, CD58, SSC5D, SF1, LAPTM4A, TREML1, WNT9A, MST1R, NDFIP2, COMMD9, PRLH, PSMF1, AGPAT2,
LOC642366, EPB41L4A-AS1, TMEM132E, ATP9A, KIR2DS1, CEACAM7, FSTL4, UCN2, RTN4RL2, QPRT, SLAMF8, RET, SLC22A12, COL16A1, CDSN, SLITRK5, CTSV, TNFRSF14, SUSD3, STRA6, PIGQ, MIA3, FGFR4, PSPHP1, TMEM9,
SKOR1, C16orf89, CD99, FKBP10, ARID1A, NUDT6, UBD, PSG1, GPAT2, DEFB104A, GHRHR, GLB1L2, CHRNA2, SULF2, SLIT2, SEL1L, LAMTOR2, ERN1, ATF5, METTL24, FBLN1, RNASET2, TINAGL1, CARNMT1, ADAMTSL4,
ARV1, ALG14, TMEM260, NECTIN4, COP1, CST7, THEM4, NTN1, OTOP1, LOC442293, CRLF2, TPP1, RHOD, ZG16, FGF5, TRRAP, UPK3A, LILRB3, LOC646071, IHH, SMPD4, FPGS, PPIL6, CARNS1, TREH,
TM7SF2, PCSK6, VSTM4, COQ5, PRRT4, CEACAM21, C1orf53, LINC01168, ARSL, ITPRIPL2, GXYLT1, GID4, GPC2, CCDC142, PRSS8, CYP4F12, DOK7, CRELD1, GAL3ST4, CYP21A2, INTS5, NRARP, PROCR, GPER1, PGA4,
NPDC1, PIGG, ARL6IP6, PRAMEF6, PLA2G4B, IL17RE, LOC401220, VWF, BOLA3, APLP1, TTC39A, CPZ, IL2RB, SPRYD7, TERT, FAM218A, MARS1, ADGRA3, LRRC56, IL4R, APCDD1L, SYNE4, DACT2, CDC14C, SLC2A1,
CYBC1, USP43, PIGT, NKAIN4, IL18BP, RAET1E, MMP25, NRXN3, PPIP5K1, SORCS1, ALAD, GUSB, DPY19L1, TMEM238, DIO3OS, AQP10, SLX1A, SLC66A2, TM9SF1, INSIG1, PDGFRA, CD300E, PCSK1, CMTM4, SRXN1,
PLBD2, PLD4, RTL8A, HCG27, NUS1, NRBP2, ADAMTS16, NID2, FCGR2C, FRMPD2, TP53I13, GBA2, SLC13A3, LOC145837, ANKRD34A, HSPG2, PAQR7, FAM99A, KCNG2, LTB, FOXRED1, IL23A, PLPPR5, STMP1, CLDN23,
PXDN, CDKN2A, IRX2-DT, SLAMF9, WDR45, MADCAM1, HERPUD1, PLXNB2, RELN, TAOK2, CALCRL, MSLN, PRSS48, MYMK, FAM86C2P, ZBTB32, DEFB124, SLC2A8, PPP1R3D, HCRT, SHISA8, HLA-C, CHADL, ACP3, TMEM59L,
MINPP1, DEFB109B, LAYN, SPATA31B1P, TLL2, ABHD14A, KCNQ1, PRAMEF5, SERPINA2, TMEM235, BTN1A1, NPTX1, TMEM54, LPA, AMTN, ZMAT1, SFTPB, DNASE2B, SLC15A3, GAA, RESP18, HYAL2, ALPI, SLC22A31, COQ9,
BMPR2, FCGR3B, COL11A2, BACE2, TEDDM1, VWA7, GNLY, BET1L, TM4SF19, SCFV, GAMT, CHID1, CNPY2, VSIG10, CTSS, MAP1S, TRMT44, THPO, ALPK3, FITM1, SPATA20, RTP1, MBOAT7, ACE, DENND4B,
SDHD, RTBDN, BAK1, PDCD2, LYSMD4, SLC35D3, MCHR1, AMACR, DHH, THSD7A, CTSD, DUOX1, FJX1, LY6G5C, DDR1, LINC00482, TSPO2, ADRA2C, FCRL4, GNS, WDR43, LRRN4, HCFC1, WDR90, NOCT,
SYT8, SLC35H1, CD55, LIPJ, KLK14, ABHD11, CD28, SSR2, PLBD1, AP5M1, MRPS18A, POFUT1, LAMC3, SEC14L5, KIR3DL2, TAFA3, TMEM218, ZNF815P, TLR9, NUTM2E, VASN, PRND, UNC93B1, SMPDL3A, LOC284009,
TCTA, FAM223A, GTF3C2, NCSTN, GPC1, ALG1L8P, VSTM2L, PSG9, TEDC1, SPRN, GFRA3, CHST2, AMN, DUXAP9, FAM87B, IZUMO2, CIMAP1D, LMTK1, NFASC, ANKLE1, PRSS33, SCNN1D, L2HGDH, SNURF, THADA,
FCRLA, MROH6, FA2H, PRAMEF19, SIGLEC6, HLA-DOB, CD1D, NUTM2B, PKMYT1, PIK3IP1, CEACAM3, TMEM256, DLAT, PRSS16, ISCA2, UMODL1, SLAMF7, TIMM23, EIF3J-DT, CD81, AIFM3, CCDC136, SLC29A4P1, GGT8P, CPAMD8,
RIPPLY1, ITGA4, ADAM12, DLEU7, FAAP20, GALNS, FGFR2, TMEM119, ENPP6, SYTL1, ABHD6, PMEL, LILRA1, CD68, CIBAR1, HSD17B8, VDAC2, CCL21, PKHD1L1, TMEM186, NKG7, TP53TG3, HEPH, C11orf21, ABHD1,
REN, CEACAM5, RBM14, REREP3, LRRC26, ANTXRL, DNER, OVCH1, GGT2P, ADPGK, FAM222B, CTSK, FAM215B, APP, NOTUM, C2orf69, TM2D2, TNXB, TSKU, CTAG2, SHISA3, ADAMTS9, STARD7-AS1, TMEM115, LILRA4,
LHFPL1, COL12A1, CTSL, ARID5A, ASIC4, C1orf159, C19orf48P, MRPS5, CTSF, GUSBP3, F11R, PGAP4, LOC653160, PPA2, MOCOS, SMIM10L2A, COLCA1, CTSW, COLEC11, IRF2BP1, ADIG, CHPF2, NEU1, TMEM143, PYGO2,
TMEM270, SNAPC4, LOC286177, LYPD1, C1QTNF8, NUTM2G, NXPH4, MASP2, ECRG4, MYEOV, PTGS1, LOC389033, FLJ20712, NECAB3, A1BG, TMEM245, IL3RA, LINC02870, MMS19, SPINT3, GAK, NTRK1, HCG4, PPP6C, HLA-DMB,
LYG1, TMPRSS12, LILRA6, ZNF503, EME2, LSS, CSF2RB, CHIT1, LMF2, NPC1, PCSK7, TNFRSF25, CRTAC1, CTSB, TTYH3, NOXA1, ACTL10, C1QTNF12, ETFBKMT, SPAG11B, CLPSL2, SIT1, CARD9, CHI3L2, MAN2B2,
IL22RA1, PLCH2, LINC00452, MSTO1, CRISPLD2, CD200R1, ADAMTS7, LRRC25, SLC8A1, RGMA, ABCA1, INHBE, GLMP, NAALADL1, CRY2, ACP4, NPNT, NEU4, IL17RB, SLIT1, PPT2, GPLD1, CTSO, SPHK2, POFUT4,
MCUR1, MATN4, SUSD1, EPX, INPP5J, TBC1D27P, SNORC, TMEM222, PKD1, LYPD3, ATOSB, HIP1R, LOC644794, FCER1A, ABHD12, SLC43A2, LRRC15, RAB12, CNTNAP5, LOC400879, AMELY, C11orf87, CSMD1, IL20RA, ADAM11,
FMC1-LUC7L2, NLGN4X, TMEM14C, SAXO5, TDRD10, MMP28, SLC67A1-AS, BBC3, PTPRM, OTOG, HCG4B, SLC68A1, LFNG, TMIGD2, CDHR2, GLS2, ATRAID, FHIP1B, AMIGO2, PPT1, MOG, SHISA5, WNT1, RPL13AP7, PHGR1,
ZXDC, NFAM1, ACTMAP, PAQR9, TNFRSF6B, TAPBPL, ZG16B, HNRNPUL1, LINC00479, C1RL-AS1, ADAM15, UPK3B, RAET1G, PPP1R13L, LTK, CSGALNACT1, CFAP144P1, TEPSIN, GPC5, ARSJ, AGA, STOX1, ADHFE1, CDC42BPG, FCRLB,
LOC440330, FETUB, MRPL55, COL20A1, LRP8, GUK1, SLC8B1, CHST5, B3GALNT2, MIB2, ELFN1, GRIA3, USP22, SH2B2, C8ORF60

Gene set: lysosome
A small lytic vacuole that has cell cycle-independent morphology and is found in most animal cells and that contains a variety of hydrolases, most of which have their maximal activities in the pH range 5-6. The contained enzymes display latency if properly isolated. About 40 different lysosomal hydrolases are known and lysosomes have a great variety of morphologies and functions. (Gene Ontology, GO_0005764)
Link: http://locate.imb.uq.edu.au/searchpages/HumanGO:0005764.shtml
